INTERNAL FEMALE GENITAL ORGAN
Homo sapiens, Enrichr library TISSUES Experimental 2025

Set type: genes or proteins expressed in a tissue or cell type
Resource: https://tissues.jensenlab.org/Search

Genes (1386):
SPTLC1, SPDYC, ADGRG5, CLASP2, COL6A2, EIF4B, CNPY1, DHCR24, CNBD2, KRT27, MDH2, KRT32, RPL13A, FLOT2, GRXCR1, EXOC7, GLDC, ATRNL1, GALR2, XDH, TAAR1, RNF216, TAF15, EGR1, GLOD5,
RBM24, SNX22, ATP6V1B2, PLS3, CPA5, WDR82, SIM2, OLA1, ZIC3, NME2, EXOSC10, KLF10, IRF1, C8A, SLC35E4, P2RX2, GADD45A, CCDC6, ID1, EMX1, DEFB129, HNF4G, TSPAN16, POLR2B, KRT12,
BRD2, RFPL4AL1, LRFN2, EZR, CACYBP, SLC6A14, OXSR1, ATP6V0E1, CAVIN1, CKMT1B, GCC2, MSI2, FAM221B, SMARCA2, CNFN, IRF2BP2, NCOA4, HNRNPA2B1, DDX53, BEX3, FOXA3, PACS1, RPL11, B4GALNT2, DNAJB7,
HNRNPL, KCNJ6, CDC73, SSBP1, HNRNPF, NUB1, DDB1, CNN1, ADIG, KCNE5, GPR31, MYADML2, NOP58, OR51T1, LHFPL7, LAPTM4B, WFDC2, HTR1F, SERHL2, NMS, SERPINB13, CLEC18A, TNFSF18, SPMIP9, LGALS14,
INTS3, TPTE, MSTN, YPEL3, RPS17, DPPA2, DCDC2C, TEN1, KRT72, EFCAB12, NPM1, MFSD1, RBM12, KDM1A, TLX3, ISM1, TCEAL9, DYNC1LI2, TKTL1, ECH1, EIF4A3, TNFRSF11B, HCN4, SCGB2B2, SAXO5,
ADIPOR1, IL13RA1, AIRE, SOWAHB, TGFBR2, TUBA3D, RBM25, SUN2, PLAAT1, PFDN2, UBA3, EIF3A, BTN1A1, AZIN1, BHLHE40, IFNB1, NRK, USP9X, UBXN4, HNRNPA1, TRIR, BOD1, HTR1D, NAP1L1, PKD2L1,
IL5RA, GPR15, MC4R, HLA-B, SRSF1, SF3A2, DIS3, GADD45B, HBD, RTP3, SNX31, KCNK16, TMEM229B, EVPLL, NPY2R, UQCRFS1, DNAJB1, EIF3E, GCM1, RSL1D1, ZNF559, MAGEB6, TPI1, KTN1, RPH3A,
SYT6, SPRR1A, MAB21L4, MAGED1, HNRNPD, MYH10, TP53I13, ADPRS, PLXNB2, ATP5ME, IER3, TTC28, TPM2, DPYSL5, IGFN1, PLOD1, WTIP, SAFB, MRPL12, KCNJ10, CCT5, BDKRB1, PBXIP1, EDDM3B, RAB41,
PAFAH1B1, EIF2AK1, DYNLT2, LAMA2, HBA2, AHCTF1, OR4X2, GOLGB1, RPS2, KCTD12, RBM14-RBM4, WEE2, MAP4, PRR35, TNRC6A, IFNLR1, ATM, EBPL, OR10X1, KRT79, SCN1A, FUS, RPL36A, AKAP12, S100Z,
OAZ3, PPP1CB, GDF5, JOSD1, BANF2, CDC42BPB, ABCA9, MAB21L3, DNM2, FBXL5, KLF11, ZNF280A, PLSCR5, NLRP5, SCTR, XRCC6, AP3D1, EPPK1, BNIPL, IL2RB, PPP6R1, OPN4, SDR16C5, FCN3, CIDEB,
SPART, FOS, PROX2, GPR150, ANKRD34B, RPL27, ZNF831, GSPT1, THUMPD1, TNFAIP3, ITPRIPL1, KRT35, QARS1, MPPE1, ENO1, TXNDC17, KRT26, CREBL2, CSF2RB, AGTR1, NFE2L1, IMPDH2, ANTXR1, PABPC1, CRCP,
IFNA8, RBM44, CWH43, SLC6A7, IL22RA2, SLC25A24, GRK7, FGF5, DLL3, SLC19A1, TPH2, CSGALNACT1, KLF3, GPR3, LRRC18, RFPL1, CRHR2, LMNA, CLEC18C, MACROH2A1, ZFR, XRN2, PRDX2, RPL14, OR51M1,
CATSPERB, HEPACAM2, KCTD20, TNS2, TMEM59, SLC35F4, PDZRN3, MMP26, PCDH18, LGI3, SLC51B, LY6E, SPEM2, HDGFL2, TMEM248, IFNA10, DDX23, HEPN1, MRGPRD, KYAT3, CST8, TAS1R1, TCF25, RBMXL3, CYFIP1,
CHRNA1, STAT6, AARS1, CD300LD, SF1, VWA2, CRKL, NPIPA9, PSMB2, FBL, NDUFB10, PITX2, HNRNPAB, SNAI3, HMGCR, TNKS2, BARHL2, BEST2, CCDC172, EZHIP, NONO, LRRC17, GPR139, LTBP1, ATXN3L,
KRT3, SLCO4C1, TTLL2, SIN3A, HDGF, HNRNPA0, NUDC, VPS35, IRX6, ST13, VNN1, RPS4X, TMEM156, GPR45, OR9K2, PPA1, FLOT1, SAMHD1, HP1BP3, LARGE2, MCIDAS, CABP5, BHLHE23, DYNAP, RPN2,
TLR9, KAT2B, RBM22, NOXO1, FOXD3, LRRC4C, C1QTNF6, FLNA, DPYSL2, LMOD1, COL20A1, RSF1, RPS3A, OVCH1, THRAP3, PLAC8, TGIF1, EIF3L, FSTL5, IL9R, HEPHL1, KRT16, MYF6, CTTN, UTS2,
RPS15A, PPEF2, UBE4B, FITM1, EIF2S3B, DISP3, TRIM29, BSPH1, YBX1, GFM1, ZNF285, FSIP2, TREML4, SLC1A2, OARD1, VSTM4, NTRK1, PSME1, ALDH2, HNRNPA1L2, DYNLL2, FLT3, TRIM50, CDH9, DDX39B,
LRPAP1, ANO6, ALKBH5, HEPACAM, EDF1, RTRAF, MPHOSPH8, ITGB1BP1, VCP, GPR152, LUC7L2, ERP29, EIF4G1, OTOP3, NAP1L4, ZNF683, HHIPL2, LCE5A, ADNP, KHDRBS1, ZC3H11A, GLRA1, UBE2U, LINGO4, MDM2,
PLK2, CSDC2, SERPINB10, UCP3, KLHL31, RPS10, TGM3, CSMD2, OR2K2, ABCF1, PGRMC1, TDRD6, RPSA, SIGLEC8, PTBP1, PPIB, ARL6IP1, EYA2, KHDC3L, SOX2, KRT7, PBRM1, TRA2B, MLXIP, ZNF638,
POU2AF1, ANXA3, MAP3K19, OR4K15, YY1AP1, GPANK1, PRKDC, TAGLN, ABHD1, FGFBP2, CEBPZ, RIPPLY3, RTP2, RAP1B, SMIM15, NUP98, MTCH1, CCL17, ENTPD8, GARIN5B, CFAP74, FGF17, LYPD2, SERPINH1, ITGAV,
LRRIQ4, SIX1, LRTM1, PAPOLB, PER1, DIRAS2, CLTC, CBX1, RPS16, AGMO, PTPN11, SCAF8, SEMA3E, ZFP90, TCEAL4, RAB26, GPR101, MICB, SLC6A5, OR4K1, HNRNPM, ENTREP1, IFNA14, COL1A2, PCMTD2,
VDAC3, ZMYM2, PLAAT2, NKAIN2, LRRC47, BLCAP, CLDN8, HSBP1, SYCP1, DDIT4, RAD23B, NIPBL, CDH22, NMU, RPL7, CIRBP, SEPTIN9, CPSF6, SOX3, TUFM, ELF3, ACCSL, HSPD1, KRT36, SUPT6H,
DDX46, CLEC18B, SNRNP35, STMN2, TMC3, OR2Z1, RPS7, CCT7, GPR88, ABCA8, SYNE1, SF3B3, HSP90AB1, KCNJ12, SRRM2, HEY1, PCSK4, GOLIM4, HDAC10, OR6F1, CTNNA1, SLC10A2, SULT4A1, PITPNA, ISYNA1,
TNFSF14, KRT1, RAMP3, CCDC160, ERP44, IGSF22, SAGE1, CHST8, SRSF4, KRT38, OR56B4, TMEM167A, DCTN2, ATRX, CORO1C, ATXN2L, COL19A1, NELFCD, PMCH, MGAT5B, PSMA4, TSPAN1, ENHO, TNFRSF1A, RNASEK,
OTX2, GANAB, GLO1, FXYD1, CTRB1, IQGAP1, TFRC, AKIRIN2, FKBP8, KRTAP8-1, KCNG2, FSIP1, CAPRIN1, LYSET, CARTPT, KRT18, LRPPRC, SMARCE1, ILF3, USP47, SUPT16H, LRRC53, CKAP5, SSRP1, GAB4,
NUMA1, PABPC4, VAPB, HACD3, CELA2A, CLIC4, XAF1, HNRNPH3, H2AP, VARS1, SNRNP200, MYO7A, LMAN1, KRT28, ETS2, FSTL4, SLCO1B1, DEK, SNX9, RBBP7, SMCO3, KLF4, KCNH6, ADAMTS20, IFNA7,
KRT37, HOXA10, GPR83, AP1M2, CABP7, ATAD1, MFNG, H4C7, KEL, KRT6C, CTRB2, CCDC9B, MSH4, DRD4, NPIPA5, GIT1, TBX10, ECHS1, MYF5, QKI, ZNF804A, IFRD2, SUPT5H, CAPZB, STATH,
OR4C3, THOC3, GABRG3, CREB3L1, GLIS1, MYO1H, ESYT1, PCBP1, REM2, DOCK10, NLRP11, SLC17A3, ZFR2, NUCB1, EIF4A2, ADGRG7, PCM1, HOXA13, SRSF6, MRGPRE, LIX1, MFSD6L, RNF130, PNRC2, CDH11,
MYOD1, SEC24C, SRRM1, NUP214, TP53AIP1, U2SURP, RBM26, PDZD9, IVL, TAF13, CLEC4D, PSME4, CCKAR, MED13L, AMN, NR1D1, MFSD2B, IFNA17, MMP10, KDM6B, ERGIC1, SLC39A5, OR5T3, CHCHD3, RFPL4A,
DAPL1, RPS12, URI1, FSCN3, EPS8, ARIH1, DYNC1H1, CCR9, HNRNPU, FXR1, SAFB2, ZNF474, FADS6, CASP14, CPNE3, CLPSL2, SNX2, AMY2A, UNC50, TMEM196, BAZ1B, PRKACG, RCN1, QRFP, CCNG1,
LOC102724023, OR1Q1, PROKR2, BMP7, EPM2AIP1, AHCY, HBZ, AMY1C, PSMD2, MAGEA6, EMC1, GABRE, PRL, DRICH1, DAZAP2, SYNCRIP, PRR30, SMIM24, SLC71A1, ASPSCR1, MINK1, GFPT1, RNF17, RPL12, FAM120AOS,
TKT, DPYSL3, GJD4, PCNX1, PRPF6, ANKRD24, ABCA4, YWHAZ, HMGB1, CNN3, RBM4B, HRH4, PCDHB1, STMN4, SLC35A5, BPIFB6, CORO6, KRT6B, EEF2, HMBS, ECE1, CCDC8, CDK1, TRIM7, AFG3L2,
UNC93A, ZRANB2, DQX1, KPNA6, TEX13B, COPB2, CHMP2A, TENM4, CTSD, CCDC47, DAG1, CHD4, TRA2A, PXT1, HSPA5, LMNTD1, UBA7, OR8K1, CD1B, KRTAP23-1, LENEP, DDX42, CALU, AP1G1, PSPC1,
TRPV6, IFNA2, THBS1, KIF25, SMC1B, FOXC2, OR13C3, SF3A1, SLC52A2, EPSTI1, KL, NRP2, TLN1, TIPARP, DNAI3, RAB11A, PKP3, SARNP, GUCA1B, ZBED2, TRIM54, DRD1, CHD3, ENAH, RETNLB,
HTN3, KPNB1, RPS18, NPY4R2, LRRC72, YTHDF2, GLYATL3, CROCC2, VENTX, PTCHD1, VPS51, EPHA10, RNASE4, HNRNPLL, CLCA2, EIF4H, TM9SF2, TBK1, HAL, C1QL3, ABCC12, SIGLEC6, ZNF146, ITCH, RPL6,
FNDC3A, THRSP, IFNA16, FKBP2, UBE2Q2, PIP4K2B, KCNA10, SLCO5A1, ATXN2, JAG1, ILF2, C1QL2, DCST1, RPS19, HSPA1A, TULP2, FAM168B, CYSRT1, GRM4, ABCA10, RGPD5, SLC2A11, DNAI2, WASHC5, SART3,
RAD21, SMURF2, SUCLG1, HSP90AA1, GSR, ADAM29, NUCKS1, EIF4G3, NUPR1, ACER1, FABP2, PLA2G10, LANCL3, IFI16, CD164, IARS1, GPRIN1, SF3B1, OLFML1, GRAMD2A, COXFA4L2, PRDM9, KCNQ3, PTF1A, TWIST1,
ZP2, HESX1, ATP5F1A, ARID1B, ALKAL1, BRIX1, THSD7B, PAQR9, PKM, SRSF9, CLEC4C, SPECC1L, TPM4, CT83, GPR21, IDS, ATOH7, FUBP1, LRRC73, CHST15, ACOT9, RHBDL1, AMDHD1, ADCY4, TMIGD1,
CSMD3, MS4A10, CEACAM18, LIN28A, TGFBR3, CHRNA4, SH2D1B, KMT2E, C4A, PGLYRP4, NSD1, RHCG, HDAC2, NYAP2, SCEL, RPL10A, PPEF1, GLG1, IER2, UBTF, SALL4, AKAP13, VCL, VIM, ABCG8,
COPG1, CCAR1, RALY, ASMT, DNAJA1, IFNA5, PRR9, RTL4, TMPRSS12, MEGF10, FKBP5, HYAL3, PRR7, SIGLECL1, SERF1B, MYOG, ACBD3, STAU1, MARCHF10, GTF2I, ALOXE3, APOL5, TOB1, FTO, EIF3G,
DRC7, DNAH7, TENT2, DALRD3, RPN1, TEX14, PTCHD4, TMEM74, HCRT, EIF3F, UBA2, ATP6V1E2, EFNA2, CD101, KHSRP, IZUMO3, LTA4H, ANKS4B, CST9, ECI2, HNRNPK, NXPH1, DNAH12, MORC3, IFNA4,
NFIX, IL12A, CYTH4, CHRNA3, BEND4, A2ML1, TIA1, IFNA13, IFNA6, DNAJC5G, CDHR4, HMX2, PRICKLE2, HSPA1B, RGS2, BCLAF1, STX19, CEP20, KRT84, G3BP2, RBMX, RNF34, BASP1, WNT7B, IL25,
VRTN, SMARCA1, GABRA2, SEC31A, EVX2, RPS9, ASTL, TARDBP, HSPB6, AGBL1, GPC5, OR6B1, ARRDC3, PER3, PRR33, MEP1A, CCNP, SPTBN1, PRMT5, PRRC2A, H1-2, CELA3B, SPZ1, PNPLA8, TOGARAM2,
TRPM1, CES5A, MANF, APEX1, NAP1L3, SERINC2, LYRM1, ZNF628, GTF2F1, MAP3K11, TMEM121B, GNAI2, SLC22A1, ATP1B1, FCN2, PRPF19, ESRRA, FLACC1, TNXB, LRRC3B, SF3B2, CELA3A, ABCC6, PPP1R15B, ITGB1,
TP53TG3F, WWP1, STMN1, OR2M4, HNRNPH2, SSMEM1, ERV3-1, CDC25C, S100A7, RLN3, PITPNB, RUFY1, KCNK3, ZFP36, DPEP1, SPAG9, OR1K1, MAGED2, MARCHF7, CCL20, ALLC, TM9SF3, SERPINB2, ASCL4, DCTN1,
PRPF40A, CANX, POGZ, RBBP8NL, OR2D3, G3BP1, ALCAM, CLXN, KLF6, TRPM5, MLEC, PPP4R3A, DIPK1B, ARCN1, IL36B, CLPS, RAET1E, CLRN3, ZNF80, DYNC1LI1, SLC4A9, GTF3A, LAMB3, KIF5B, DNAJC4,
CCR3, TRIO, OR4C15, TMEM43, ADM2, WDR83OS, SEC23A, HNRNPA3, NKX2-8, EIF5B, XK, ERVW-1, TRIM44, TMEM154, LRIT3, RPL35A, CACNG5, EN1, KRTDAP, RABGAP1, RAB2A, CPSF7, GMPS, GPR132, CGB1,
MRFAP1L1, GLYATL2, HDLBP, TIE1, PNN, CAB39, ST14, PDS5B, TDRD1, LCE3E, DLST, ABHD16A, DMTF1, OLR1, LGALS7B, CDCA7, PAX9, SECTM1, IL32, KXD1, MTUS1, MMP1, KRT75, UBXN1, EFTUD2,
MSGN1, P4HB, DBN1, RNASE11, NODAL, SMR3B, SMCHD1, COPA, SLC13A5, CA7, SDHAF2, PKIB, AFF1, IFNGR1, LIPK, GABRD, WNK1, IQCF1, DCC, EIF3CL, VSX2, CREBRF, EPGN, SYS1, CIMIP2A,
FAM9B, TAGLN3, BHLHA9, CKMT1A, ARL8B, H1-0, PPM1G, PEBP4, DSTN, TARS1, ARHGEF12, ATP5PD, SLITRK6, DES, HSP90B1, PNOC, H2AC14, EIF3M, GPR19, NKX6-2, APPBP2, SLC22A24, GCSAML, CYP26C1, MTREX,
C2CD4B, CAMK2N2, NPIPA8, TRIM49C, TMPRSS9, SRRT, GLT6D1, ESD, SERBP1, OBP2A, COX8C, GABRR2, RPL5, ANKRD33B, SARS1, MARCKS, RPS3, PLPP2, ZAR1L, SECISBP2L, UBR4, GPBP1, COPS6, CACNG1, GID8,
PTGFRN, ZNF84, FOXB1, GGN, FFAR3, IFNA21, FGF3, TNFSF9, EIF4A1, GJC3, HES3, NPEPPS, EPS15, IL13, OR10Q1, ARSF, NFE2L2, ANKRD61, LRRC26, ANO3, API5, LIPI, GFI1, SMG7, MGAT4D,
H1-6, RAN, TKTL2, TTC16, RESP18, KRT2, PNLIPRP3, GPR149, MCCC2, GPR62, DGKI, SPDYE3, GMNC, YJU2B, KIF6, RAI1, DNAJC13, CCT3, YTHDC1, PRLH, FHL2, UMAD1, PROKR1, RRAGA, ASB15,
HNRNPCL1, TIGD4, NELFA, GOLGA4, TMEM171, SON, H2BW2, TPST2, GIT2, LHFPL1, HSPA9, IL1RN, KDM4E, SMARCC2, FASTK, PEAK3, AKAP8L, DNAJB13, FAM114A1, RPL19, KRT5, RTF1, KARS1, LKAAEAR1, USO1,
TOP2B, GDPD2, OR10A5, EIF2S3, PFN1, SPMIP10, TRAPPC8, SYT14, INSRR, CIB3, APOA5, LDHC, ACIN1, PAF1, NOTO, TRIP12, ECM2, NID2, CADM2, ACTL6A, KIAA2012, ANKRD11, CDC37, SCARB2, H1-3,
TMPRSS11B, CCDC27, CTNNAL1, ANXA1, ZACN, PSMC3, NDRG1, GJD2, CLIC1, WFDC8, POU3F4
